phosphatidic acid biosynthetic process
Escherichia coli K-12, Gene Ontology annotations

The chemical reactions and pathways resulting in the formation of phosphatidic acid, any derivative of glycerol phosphate in which both the remaining hydroxyl groups of the glycerol moiety are esterified with fatty acids.

Identifier: GO:0006654
Synonyms: phosphatidate biosynthesis; phosphatidic acid anabolism; phosphatidic acid biosynthesis; phosphatidic acid formation; phosphatidic acid synthesis
Parent terms: is a phosphatidic acid metabolic process; is a glycerophospholipid biosynthetic process
Aspect: biological process
Evidence codes: IBA biological aspect of ancestor; IEA electronic annotation; IMP mutant phenotype

Genes annotated directly (2):
- plsC (1-acylglycerol-3-phosphate O-acyltransferase PlsC): acts upstream of or within, IMP PMID:2211622 | involved in, IBA
- dgkA (diacylglycerol kinase): acts upstream of or within, IMP PMID:206553 | involved in, IEA
